Organism: Mus musculus
Source: Mouse Genome Informatics, Mammalian Phenotype annotations of single-gene genotypes
Further genes annotated only to more specific terms: 428

Genes whose perturbation gives this phenotype (96):
- Slc4a4 (solute carrier family 4 (anion exchanger), member 4): Slc4a4<tm1.1Slin>/Slc4a4<tm1.1Slin> PMID:21228764
- Stat1 (signal transducer and activator of transcription 1): Stat1<tm1Dlv>/Stat1<tm1Dlv> PMID:8608598
- Snx27 (sorting nexin family member 27): Snx27<tm1Lslo>/Snx27<tm1Lslo> PMID:21300787
- Gpc3 (glypican 3): Gpc3<tm1Arge>/Y PMID:11846487
- Myc (Myc proto-oncogene, bHLH transcription factor): Myc<tm1.1Itl>/Myc<tm1.1Itl> PMID:22826434
- pad (paddle): pad/pad
- Wnt3a (WNT family member 3A): Wnt3a<tm1Amc>/Wnt3a<vt> PMID:8595882
- b2b2696.1Clo: b2b2696.1Clo/b2b2696.1Clo
- Fermt1 (fermitin family member 1): Fermt1<tm1Ref>/Fermt1<tm1Ref> PMID:19057668
- Aebp1 (AE binding protein 1): Aebp1<tm1Mdl>/Aebp1<tm1Mdl> PMID:11438679
- Ace2 (angiotensin converting enzyme 2): Ace2<em1Cya>/Y PMID:33097186
- Rdh10 (retinol dehydrogenase 10 (all-trans)): Rdh10<tm1.1Ics>/Rdh10<tm1.1Ics> PMID:21930923; Rdh10<tm2Ics>/Rdh10<tm2Ics> PMID:21930923
- b2b2696Clo: b2b2696Clo/b2b2696Clo
- Bdnf (brain derived neurotrophic factor): Bdnf<tm1Tbn>/Bdnf<tm1Tbn> PMID:10514401
- Epcam (epithelial cell adhesion molecule): Epcam<Gt(RST412)Byg>/Epcam<Gt(RST412)Byg> PMID:23209569; Epcam<tm1.2Msiv>/Epcam<tm1.2Msiv> PMID:24337010
- Plagl2 (pleiomorphic adenoma gene-like 2): Plagl2<tm1Wjmv>/Plagl2<tm1Wjmv> PMID:17983586
- Stk11 (serine/threonine kinase 11): Stk11<tm1.1Mlfr>/Stk11<+> PMID:16357136
- Lama5 (laminin, alpha 5): Lama5<tm1Jhm>/Lama5<tm1Jhm> PMID:12921739
- Gfra1 (glial cell line derived neurotrophic factor family receptor alpha 1): Gfra1<tm1Bjh>/Gfra1<tm1Bjh> PMID:10682708
- srn (siren): srn/srn PMID:5418338
- Muc2 (mucin 2): Muc2<tm1Avel>/Muc2<tm1Avel> PMID:24945909; Muc2<eey>/Muc2<wnn> PMID:18318598
- Lipa (lipase A, lysosomal acid type): Lipa<tm1Hodu>/Lipa<tm1Hodu> PMID:9700186
- Slc9a3 (solute carrier family 9 (sodium/hydrogen exchanger), member 3): Slc9a3<tm1Ges>/Slc9a3<tm1Ges> PMID:9662405
- Flt4 (FMS-like tyrosine kinase 4): Flt4<Chy>/Flt4<+> PMID:11592985
- Dnah11 (dynein, axonemal, heavy chain 11): Dnah11<b2b1775Clo>/Dnah11<b2b1775Clo>
- tlss: tlss/tlss
- E2f4 (E2F transcription factor 4): E2f4<tm1Lees>/E2f4<tm1Lees> PMID:10983976
- Tns2 (tensin 2): Tns2<nph>/Tns2<nph> PMID:2523501
- Jmjd6 (jumonji domain containing 6): Jmjd6<tm1Gbf>/Jmjd6<tm1Gbf> PMID:15345036
- Gucy1b1 (guanylate cyclase 1, soluble, beta 1): Gucy1b1<tm1.1Frb>/Gucy1b1<tm1.1Frb> PMID:17452643
- Invs (inversin): Invs<inv>/Invs<inv> PMID:9664638
- Pitx2 (paired-like homeodomain transcription factor 2): Pitx2<tm2.1Jfm>/Pitx2<tm2.1Jfm> PMID:11493526
- Spib (Spi-B transcription factor (Spi-1/PU.1 related)): Spib<tm1Ksho>/Spib<tm1Ksho> PMID:22706340
- Vipr1 (vasoactive intestinal peptide receptor 1): Vipr1<tm1Msod>/Vipr1<tm1Msod> PMID:21697765
- Mex3a (mex3 RNA binding family member A): Mex3a<tm1.1(KOMP)Vlcg>/Mex3a<tm1.1(KOMP)Vlcg> PMID:32052574
- Nil (neonatal intestinal lipidosis): Nil/Nil<+>
- Zic2 (zinc finger protein of the cerebellum 2): Zic2<m1Nisw>/Zic2<m1Nisw> PMID:23413832
- Chuk (conserved helix-loop-helix ubiquitous kinase): Chuk<tm1Ver>/Chuk<tm1Ver> PMID:10346820
- Gpa33 (glycoprotein A33 transmembrane): Gpa33<tm1Jkhh>/Gpa33<tm1Jkhh> PMID:19856415
- Ripk1 (receptor (TNFRSF)-interacting serine-threonine kinase 1): Ripk1<tm1.1Vmd>/Ripk1<tm1.1Vmd> PMID:24557836
- Vm: Vm/Vm<+>
- Fat4 (FAT atypical cadherin 4): Fat4<tm1.1Hmc>/Fat4<tm1.1Hmc> PMID:21303848
- Tcf7l2 (transcription factor 7 like 2, T cell specific, HMG box): Tcf7l2<tm1.1(EGFP/cre)Mrc>/Tcf7l2<tm1.1(EGFP/cre)Mrc> PMID:21383188; Tcf7l2<tm2.2Mrc>/Tcf7l2<tm2.2Mrc> PMID:21383188
- Egfr (epidermal growth factor receptor): Egfr<tm1Rdk>/Egfr<tm1Rdk> PMID:7630400
- Hes1 (hes family bHLH transcription factor 1): Hes1<tm1Fgu>/Hes1<tm1Fgu> PMID:10615124
- Loxl1 (lysyl oxidase-like 1): Loxl1<tm1Tili>/Loxl1<tm1Tili> PMID:14745449
- Spry2 (sprouty RTK signaling antagonist 2): Spry2<tm1Ayos>/Spry2<tm1Ayos> PMID:15937482
- Tnip1 (TNFAIP3 interacting protein 1): Tnip1<tm1.1Pcoh>/Tnip1<tm1.1Pcoh> PMID:21606507
- Gdnf (glial cell line derived neurotrophic factor): Gdnf<tm1Rosl>/Gdnf<tm1Rosl> PMID:8657308
- Ercc5 (excision repair cross-complementing rodent repair deficiency, complementation group 5): Ercc5<tm1Shm>/Ercc5<tm1Shm> PMID:10022922
- C3 (complement component 3): C3<tm1Crr>/C3<tm1Crr> PMID:10066708
- Cftr (CF transmembrane conductance regulator): Cftr<tm1Cam>/Cftr<tm1Cam> PMID:7685652; Cftr<tm1Unc>/Cftr<tm1Unc> PMID:1380723; Cftr<tm1Bay>/Cftr<tm1Bay> PMID:7505691; 2 more
- Gli3 (GLI-Kruppel family member GLI3): Gli3<tm1Urt>/Gli3<tm1Urt> PMID:11978771
- b2b3077Clo: b2b3077Clo/b2b3077Clo
- Col3a1 (collagen, type III, alpha 1): Col3a1<tm1Jae>/Col3a1<tm1Jae> PMID:9050868
- Sec23b (SEC23 homolog B, COPII coat complex component): Sec23b<Gt(AD0407)Wtsi>/Sec23b<Gt(AD0407)Wtsi> PMID:22745161
- Dlg1 (discs large MAGUK scaffold protein 1): Dlg1<tm1Taki>/Dlg1<tm1Taki> PMID:17435047
- Hecw2 (HECT, C2 and WW domain containing E3 ubiquitin protein ligase 2): Hecw2<tm1.1Fhe>/Hecw2<tm1.1Fhe> PMID:25555806
- Smad3 (SMAD family member 3): Smad3<tm1Cxd>/Smad3<tm1Cxd> PMID:11906909
- Kcnj8 (potassium inwardly-rectifying channel, subfamily J, member 8): Kcnj8<em1Nich>/Kcnj8<em1Nich> PMID:30089727
- Prkg1 (protein kinase, cGMP-dependent, type I): Prkg1<tm1Hfm>/Prkg1<tm1Hfm> PMID:9606187
- Inpp5d (inositol polyphosphate-5-phosphatase D): Inpp5d<tm1Rkh>/Inpp5d<tm1Rkh> PMID:21640975
- Prox1 (prospero homeobox 1): Prox1<tm1Gco>/Prox1<+> PMID:16170315
- Lep (leptin): Lep<ob>/Lep<ob> PMID:12453895
- Cdkn1c (cyclin dependent kinase inhibitor 1C): Cdkn1c<tm1Bbd>/Cdkn1c<tm1Bbd> PMID:9136926; Cdkn1c<tm1Kat>/Cdkn1c<tm1Kat> PMID:10731669; Cdkn1c<tm1Bbd>/Cdkn1c<+> PMID:9136926; 2 more
- Bscl2 (BSCL2 lipid droplet biogenesis associated, seipin): Bscl2<tm1Geno>/Bscl2<tm1Geno> PMID:23680914
- Igf2bp1 (insulin-like growth factor 2 mRNA binding protein 1): Igf2bp1<Gt(OST33739)Lex>/Igf2bp1<Gt(OST33739)Lex> PMID:15121863
- Dchs1 (dachsous cadherin related 1): Dchs1<tm1.2Irv>/Dchs1<tm1.2Irv> PMID:21303848
- Wnt5a (WNT family member 5A): Wnt5a<b2b3077.1Clo>/Wnt5a<b2b3077.1Clo>
- Rplp1 (ribosomal protein lateral stalk subunit P1): Rplp1<tm1.1Melt>/Rplp1<tm1.2Melt> PMID:24959908
- Nherf1 (NHERF family PDZ scaffold protein 1): Nherf1<tm1Geo>/Nherf1<tm1Geo> PMID:15591354
- Aff3 (AF4/FMR2 family, member 3): Aff3<em1Andg>/Aff3<em1Andg> PMID:33961779
- Slc12a2 (solute carrier family 12, member 2): Slc12a2<tm1Ges>/Slc12a2<tm1Ges> PMID:10480906; Slc12a2<em1Dlp>/Slc12a2<em1Dlp> PMID:31655271
- Pdx1 (pancreatic and duodenal homeobox 1): Pdx1<tm2Cvw>/Pdx1<tm2Cvw> PMID:16418487
- Foxh1 (forkhead box H1): Foxh1<b2b2662Clo>/Foxh1<b2b2662Clo>
- Crb3 (crumbs family member 3): Crb3<tm1.2Bmar>/Crb3<tm1.2Bmar> PMID:24164893
- Grhl3 (grainyhead like transcription factor 3): Grhl3<tm1Bogi>/Grhl3<tm1Bogi> PMID:16949565
- sho (shorthead): sho/sho PMID:13893329
- Sgta (small glutamine-rich tetratricopeptide repeat (TPR)-containing, alpha): Sgta<tm1.1Drmcr>/Sgta<tm1.1Drmcr> PMID:27358191
- Runx1t1 (RUNX1 translocation partner 1): Runx1t1<tm1Fc>/Runx1t1<tm1Fc> PMID:11463846
- Greb1l (growth regulation by estrogen in breast cancer-like): Greb1l<em1Cjea>/Greb1l<em1Cjea> PMID:29100091
- C4b (complement C4B): C4b<tm1Crr>/C4b<tm1Crr> PMID:10066708
- Smtn (smoothelin): Smtn<tm1Gve>/Smtn<tm1Gve> PMID:16285958
- Hlx (H2.0-like homeobox): Hlx<tm1Rph>/Hlx<tm1Rph> PMID:8557196
- Zg16 (zymogen granule protein 16): Zg16<tm1Lex>/Zg16<tm1Lex> PMID:27849619
- Hsd11b2 (hydroxysteroid 11-beta dehydrogenase 2): Hsd11b2<tm1Yko>/Hsd11b2<tm1Yko> PMID:10074485
- Clspn (claspin): Clspn<tm1(KOMP)Vlcg>/Clspn<+> PMID:36240068
- Pkdcc (protein kinase domain containing, cytoplasmic): Pkdcc<tm1Hssk>/Pkdcc<tm1Hssk> PMID:19097194
- Hpse2 (heparanase 2): Hpse2<Gt(OST411605)Lex>/Hpse2<Gt(OST411605)Lex> PMID:25510506
- b2b3077.2Clo: b2b3077.2Clo/b2b3077.2Clo
- Pigr (polymeric immunoglobulin receptor): Pigr<tm1Rast>/Pigr<tm1Rast> PMID:12594279
- Terc (telomerase RNA component): Terc<tm1Rdp>/Terc<tm1Rdp> PMID:17360455; Terc<tm1Rdp>/Terc<tm1Rdp> PMID:17785530
- Nkx2-3 (NK2 homeobox 3): Nkx2-3<tm1Hha>/Nkx2-3<tm1Hha> PMID:10207146; Nkx2-3<tm1Rph>/Nkx2-3<tm1Rph> PMID:10926756
- Bmp1 (bone morphogenetic protein 1): Bmp1<tm1Blh>/Bmp1<tm1Blh> PMID:8951074
- Myl9 (myosin, light polypeptide 9, regulatory): Myl9<tm1.1Mzhu>/Myl9<tm1.1Mzhu> PMID:33424621
- Wdpcp (WD repeat containing planar cell polarity effector): Wdpcp<cys40>/Wdpcp<cys40> PMID:24302887; Wdpcp<tm1.1Clo>/Wdpcp<tm1.1Clo> PMID:24302887

Phenotype: abnormal intestine morphology
any structural anomaly of the digestive tube passing from the stomach to the anus, consisting of the small and large intestine divisions
Identifier: MP:0000477
Synonyms: abnormal bowel morphology
Parent terms: is a abnormal digestive system morphology
Child terms with annotated genes: abnormal intestinal epithelium morphology (73); abnormal large intestine morphology (250); abnormal small intestine morphology (169); abnormal intestinal mucosa morphology (157); increased intestinal adenoma incidence (25); increased intestinal adenocarcinoma incidence (23); intestinal/bowel diverticulum (6); intestinal edema (12); herniated intestine (4); intestine polyps (13); abnormal intestine iron level (6); abnormal intestinal smooth muscle morphology (6); abnormal intestine development (12); abnormal intestine copper level (1); intestinal fibrosis (1); intestinal stenosis (1); decreased intestinal adenoma incidence (1); decreased intestine length (31); increased intestine length (4); abnormal intestine placement (17); intestinal mucus accumulation (2); dilated intestine (34)
